# nuclear migration (GO:0007097)

Organism: Homo sapiens
Source: miEAA, GO Annotations indirect mature

microRNAs (437):
hsa-let-7a-2-3p, hsa-let-7a-5p, hsa-let-7b-5p, hsa-let-7c-3p, hsa-let-7e-5p, hsa-let-7g-3p, hsa-miR-1-3p, hsa-miR-100-5p, hsa-miR-101-3p, hsa-miR-103a-3p, hsa-miR-105-5p, hsa-miR-106b-5p, hsa-miR-107, hsa-miR-10a-5p, hsa-miR-10b-3p, hsa-miR-10b-5p, hsa-miR-1179, hsa-miR-1197, hsa-miR-1205, hsa-miR-122-5p, hsa-miR-1224-5p, hsa-miR-1226-3p, hsa-miR-124-3p, hsa-miR-1246, hsa-miR-1248,
hsa-miR-1249-5p, hsa-miR-1250-3p, hsa-miR-1256, hsa-miR-1260a, hsa-miR-1260b, hsa-miR-1269a, hsa-miR-1269b, hsa-miR-128-3p, hsa-miR-1288-3p, hsa-miR-1295b-3p, hsa-miR-1295b-5p, hsa-miR-1296-3p, hsa-miR-1296-5p, hsa-miR-1301-3p, hsa-miR-1304-5p, hsa-miR-130a-3p, hsa-miR-130a-5p, hsa-miR-130b-3p, hsa-miR-132-3p, hsa-miR-1321, hsa-miR-1343-3p, hsa-miR-136-5p, hsa-miR-138-2-3p, hsa-miR-143-3p, hsa-miR-144-3p,
hsa-miR-145-3p, hsa-miR-145-5p, hsa-miR-148b-3p, hsa-miR-149-3p, hsa-miR-149-5p, hsa-miR-1537-5p, hsa-miR-154-5p, hsa-miR-155-5p, hsa-miR-15a-3p, hsa-miR-15a-5p, hsa-miR-15b-5p, hsa-miR-16-5p, hsa-miR-17-5p, hsa-miR-1827, hsa-miR-188-3p, hsa-miR-18a-3p, hsa-miR-18a-5p, hsa-miR-1909-5p, hsa-miR-190a-3p, hsa-miR-1910-3p, hsa-miR-1912-3p, hsa-miR-1914-3p, hsa-miR-192-3p, hsa-miR-192-5p, hsa-miR-193b-3p,
hsa-miR-195-5p, hsa-miR-200b-3p, hsa-miR-200c-3p, hsa-miR-205-5p, hsa-miR-20a-5p, hsa-miR-20b-5p, hsa-miR-21-5p, hsa-miR-215-5p, hsa-miR-218-5p, hsa-miR-221-3p, hsa-miR-222-3p, hsa-miR-224-3p, hsa-miR-23a-3p, hsa-miR-23b-3p, hsa-miR-23c, hsa-miR-24-3p, hsa-miR-2467-5p, hsa-miR-25-3p, hsa-miR-26b-5p, hsa-miR-27a-3p, hsa-miR-27a-5p, hsa-miR-27b-3p, hsa-miR-296-3p, hsa-miR-29b-2-5p, hsa-miR-301a-3p,
hsa-miR-301b-3p, hsa-miR-3065-3p, hsa-miR-3074-5p, hsa-miR-30a-3p, hsa-miR-30a-5p, hsa-miR-30c-5p, hsa-miR-30d-3p, hsa-miR-30e-3p, hsa-miR-31-3p, hsa-miR-3123, hsa-miR-3135b, hsa-miR-3150b-3p, hsa-miR-3153, hsa-miR-3156-3p, hsa-miR-3158-3p, hsa-miR-3163, hsa-miR-3179, hsa-miR-3180-5p, hsa-miR-3184-3p, hsa-miR-3184-5p, hsa-miR-3188, hsa-miR-3198, hsa-miR-32-5p, hsa-miR-320a-3p, hsa-miR-320e,
hsa-miR-328-3p, hsa-miR-335-5p, hsa-miR-338-3p, hsa-miR-339-5p, hsa-miR-33a-3p, hsa-miR-340-5p, hsa-miR-342-5p, hsa-miR-34a-5p, hsa-miR-3606-3p, hsa-miR-361-5p, hsa-miR-3612, hsa-miR-3613-3p, hsa-miR-3613-5p, hsa-miR-3622a-5p, hsa-miR-3652, hsa-miR-3659, hsa-miR-3660, hsa-miR-3662, hsa-miR-3666, hsa-miR-3667-3p, hsa-miR-3667-5p, hsa-miR-3671, hsa-miR-370-3p, hsa-miR-373-3p, hsa-miR-375-3p,
hsa-miR-376a-5p, hsa-miR-378a-3p, hsa-miR-378b, hsa-miR-378c, hsa-miR-378d, hsa-miR-378e, hsa-miR-378f, hsa-miR-378g, hsa-miR-378h, hsa-miR-378i, hsa-miR-378j, hsa-miR-382-5p, hsa-miR-3915, hsa-miR-3919, hsa-miR-3928-3p, hsa-miR-3937, hsa-miR-3941, hsa-miR-3944-5p, hsa-miR-3975, hsa-miR-409-5p, hsa-miR-422a, hsa-miR-423-5p, hsa-miR-4263, hsa-miR-4270, hsa-miR-4276,
hsa-miR-4282, hsa-miR-4286, hsa-miR-429, hsa-miR-4292, hsa-miR-4295, hsa-miR-4297, hsa-miR-4301, hsa-miR-4308, hsa-miR-4309, hsa-miR-4310, hsa-miR-4316, hsa-miR-4320, hsa-miR-4322, hsa-miR-4423-3p, hsa-miR-4430, hsa-miR-4433a-3p, hsa-miR-4433b-3p, hsa-miR-4434, hsa-miR-4436b-3p, hsa-miR-4437, hsa-miR-4441, hsa-miR-4444, hsa-miR-4467, hsa-miR-4475, hsa-miR-4480,
hsa-miR-4481, hsa-miR-4482-3p, hsa-miR-4487, hsa-miR-449c-3p, hsa-miR-4504, hsa-miR-450a-1-3p, hsa-miR-450a-5p, hsa-miR-4510, hsa-miR-4515, hsa-miR-4516, hsa-miR-4520-5p, hsa-miR-4529-5p, hsa-miR-454-3p, hsa-miR-455-3p, hsa-miR-4632-5p, hsa-miR-4645-5p, hsa-miR-4650-5p, hsa-miR-4651, hsa-miR-4654, hsa-miR-466, hsa-miR-4660, hsa-miR-4664-5p, hsa-miR-4668-3p, hsa-miR-4668-5p, hsa-miR-4671-3p,
hsa-miR-4671-5p, hsa-miR-4672, hsa-miR-4673, hsa-miR-4674, hsa-miR-4689, hsa-miR-4691-5p, hsa-miR-4698, hsa-miR-4708-5p, hsa-miR-4709-3p, hsa-miR-4710, hsa-miR-4718, hsa-miR-4724-5p, hsa-miR-4727-3p, hsa-miR-4728-5p, hsa-miR-4738-5p, hsa-miR-4739, hsa-miR-4740-5p, hsa-miR-4742-3p, hsa-miR-4745-5p, hsa-miR-4747-5p, hsa-miR-4753-5p, hsa-miR-4755-3p, hsa-miR-4756-3p, hsa-miR-4756-5p, hsa-miR-4766-5p,
hsa-miR-4768-3p, hsa-miR-4769-5p, hsa-miR-4770, hsa-miR-4776-3p, hsa-miR-4778-3p, hsa-miR-4778-5p, hsa-miR-4779, hsa-miR-4781-5p, hsa-miR-4784, hsa-miR-4795-5p, hsa-miR-483-3p, hsa-miR-484, hsa-miR-485-5p, hsa-miR-490-3p, hsa-miR-493-3p, hsa-miR-493-5p, hsa-miR-4999-5p, hsa-miR-5004-5p, hsa-miR-5006-5p, hsa-miR-5007-5p, hsa-miR-5008-3p, hsa-miR-500b-3p, hsa-miR-5011-5p, hsa-miR-504-3p, hsa-miR-5047,
hsa-miR-506-3p, hsa-miR-5089-5p, hsa-miR-5090, hsa-miR-511-3p, hsa-miR-513a-3p, hsa-miR-513c-3p, hsa-miR-5186, hsa-miR-5190, hsa-miR-5191, hsa-miR-5194, hsa-miR-5195-3p, hsa-miR-5196-5p, hsa-miR-519d-3p, hsa-miR-520d-5p, hsa-miR-522-3p, hsa-miR-524-5p, hsa-miR-532-3p, hsa-miR-542-3p, hsa-miR-543, hsa-miR-544a, hsa-miR-544b, hsa-miR-548a-3p, hsa-miR-548ar-3p, hsa-miR-548az-3p, hsa-miR-548b-3p,
hsa-miR-548c-3p, hsa-miR-548e-3p, hsa-miR-548e-5p, hsa-miR-548f-3p, hsa-miR-551b-5p, hsa-miR-5581-3p, hsa-miR-5581-5p, hsa-miR-5582-3p, hsa-miR-5582-5p, hsa-miR-561-3p, hsa-miR-564, hsa-miR-5703, hsa-miR-577, hsa-miR-583, hsa-miR-600, hsa-miR-604, hsa-miR-607, hsa-miR-6077, hsa-miR-6079, hsa-miR-608, hsa-miR-6083, hsa-miR-6085, hsa-miR-6088, hsa-miR-610, hsa-miR-6127,
hsa-miR-6129, hsa-miR-6130, hsa-miR-6132, hsa-miR-6133, hsa-miR-615-3p, hsa-miR-616-3p, hsa-miR-630, hsa-miR-636, hsa-miR-645, hsa-miR-647, hsa-miR-649, hsa-miR-650, hsa-miR-6504-3p, hsa-miR-651-3p, hsa-miR-6511a-5p, hsa-miR-6511b-5p, hsa-miR-6512-3p, hsa-miR-6516-5p, hsa-miR-656-3p, hsa-miR-665, hsa-miR-6720-5p, hsa-miR-6721-5p, hsa-miR-6732-3p, hsa-miR-6733-5p, hsa-miR-6734-5p,
hsa-miR-6735-5p, hsa-miR-6737-3p, hsa-miR-6737-5p, hsa-miR-6738-5p, hsa-miR-6739-5p, hsa-miR-6742-3p, hsa-miR-6742-5p, hsa-miR-6747-5p, hsa-miR-6749-3p, hsa-miR-6752-5p, hsa-miR-6754-5p, hsa-miR-6756-3p, hsa-miR-6756-5p, hsa-miR-6757-5p, hsa-miR-6760-5p, hsa-miR-6762-3p, hsa-miR-6766-5p, hsa-miR-6768-5p, hsa-miR-6770-5p, hsa-miR-6771-3p, hsa-miR-6775-5p, hsa-miR-6777-3p, hsa-miR-6778-3p, hsa-miR-6783-3p, hsa-miR-6785-5p,
hsa-miR-6786-3p, hsa-miR-6791-5p, hsa-miR-6792-3p, hsa-miR-6797-5p, hsa-miR-6808-3p, hsa-miR-6811-5p, hsa-miR-6812-5p, hsa-miR-6813-5p, hsa-miR-6819-5p, hsa-miR-6821-5p, hsa-miR-6835-3p, hsa-miR-6836-5p, hsa-miR-6839-5p, hsa-miR-6840-3p, hsa-miR-6842-5p, hsa-miR-6852-5p, hsa-miR-6853-5p, hsa-miR-6857-3p, hsa-miR-6858-5p, hsa-miR-6872-3p, hsa-miR-6873-5p, hsa-miR-6878-5p, hsa-miR-6879-5p, hsa-miR-6882-3p, hsa-miR-6883-5p,
hsa-miR-6884-5p, hsa-miR-6886-5p, hsa-miR-6889-3p, hsa-miR-6892-5p, hsa-miR-6893-3p, hsa-miR-6894-5p, hsa-miR-7-5p, hsa-miR-7106-3p, hsa-miR-7110-5p, hsa-miR-7113-3p, hsa-miR-7154-3p, hsa-miR-7156-3p, hsa-miR-7157-3p, hsa-miR-7157-5p, hsa-miR-7159-3p, hsa-miR-744-5p, hsa-miR-758-3p, hsa-miR-765, hsa-miR-766-5p, hsa-miR-7843-5p, hsa-miR-7853-5p, hsa-miR-7855-5p, hsa-miR-8055, hsa-miR-8063, hsa-miR-8069,
hsa-miR-8086, hsa-miR-877-3p, hsa-miR-885-3p, hsa-miR-885-5p, hsa-miR-889-3p, hsa-miR-9-5p, hsa-miR-92a-3p, hsa-miR-92b-3p, hsa-miR-93-5p, hsa-miR-935, hsa-miR-939-3p, hsa-miR-96-5p
